Organism: Rattus norvegicus
Source: Gene Ontology annotations
Aspect: molecular function
Evidence codes: IEA electronic annotation; ISO sequence orthology

Genes annotated directly (1):
- Top3b: enables, IEA; ISO

GO term: RNA topoisomerase activity
Catalysis of the transient cleavage and passage of individual RNA strands or double helices through one another, resulting a topological transformation in RNA.
Identifier: GO:0140226
Parent terms: is a nucleic acid conformation isomerase activity; is a catalytic activity, acting on RNA
